mitochondrial inner membrane
Drosophila melanogaster, Gene Ontology annotations

The inner, i.e. lumen-facing, lipid bilayer of the mitochondrial envelope. It is highly folded to form cristae.

Identifier: GO:0005743
Synonyms: inner mitochondrial membrane; inner mitochondrion membrane; mitochondrion inner membrane
Parent terms: is a organelle inner membrane; is a mitochondrial membrane
Child terms with annotated genes: mitochondrial crista (4); extrinsic component of mitochondrial inner membrane (6); mitochondrial crista junction (11); mitochondrial inner boundary membrane (1); inner mitochondrial membrane protein complex (60); matrix side of mitochondrial inner membrane (4)
Aspect: cellular component
Evidence codes: EXP inferred from experiment; IBA biological aspect of ancestor; IC inferred by curator; IDA direct assay; IEA electronic annotation; IGI genetic interaction; ISM sequence model; ISS sequence or structural similarity; NAS non-traceable author statement; TAS traceable author statement

Genes annotated directly (155):
- Ant2: is active in, IBA | located in, IEA; ISS
- aralar1: is active in, IC PMID:33497735; IBA | located in, ISS; IEA
- ATPsynB: is active in, NAS PMID:15693940; ISS; IBA | located in, NAS PMID:25550160; IEA
- ATPsynbeta: is active in, NAS PMID:15693940; ISS | located in, NAS PMID:25550160; IEA
- ATPsynbetaL: is active in, ISS | located in, NAS PMID:25550160
- ATPsynC: is active in, IC; NAS PMID:15693940 | located in, NAS PMID:25550160
- ATPsynCF6: is active in, IC; NAS PMID:15693940 | located in, NAS PMID:25550160; IEA
- ATPsynCF6L: is active in, IC | located in, NAS PMID:25550160; IEA
- ATPsynD: is active in, NAS PMID:15693940; ISS; IBA | located in, NAS PMID:25550160; IEA
- ATPsyndelta (ATP synthase, delta subunit): is active in, NAS PMID:15693940; ISS | located in, NAS PMID:25550160; IEA
- ATPsynE (ATP synthase, subunit E): is active in, IC; NAS PMID:15693940 | located in, NAS PMID:25550160; IEA
- ATPsynepsilonL: is active in, IBA | located in, NAS PMID:25550160; IEA
- ATPsynF: is active in, NAS PMID:15693940 | located in, NAS PMID:25550160
- ATPsynG: is active in, IC; NAS PMID:15693940 | located in, NAS PMID:25550160
- ATPsyngamma: is active in, NAS PMID:15693940; ISS; IBA | located in, NAS PMID:25550160; IEA
- ATPsynGL: is active in, IC | located in, NAS PMID:25550160
- ATPsynO: is active in, NAS PMID:15693940; ISS | located in, NAS PMID:25550160; IEA
- Bcs1: is active in, NAS PMID:34274978; IBA | located in, ISS; IEA
- blw: is active in, NAS PMID:15693940; ISS | located in, NAS PMID:25550160; IEA
- bor: is active in, ISS PMID:20154147 | located in, ISS; IEA
- CG10700: located in, ISS PMID:15764604
- CG10914: is active in, ISS; IBA
- CG12479: located in, NAS PMID:38253420; IEA
- CG13564 (uncharacterized protein): located in, NAS PMID:38253420; IEA
- CG14270: is active in, IC
- CG15458: is active in, IC | located in, NAS PMID:25550160
- CG15459: is active in, IC | located in, NAS PMID:25550160
- CG17300: is active in, ISS; IBA | located in, NAS PMID:25550160; IEA
- CG18324 (uncharacterized protein): located in, IEA; ISS PMID:37759714
- CG18327: located in, IEA; ISS PMID:37759714
- CG2076: is active in, IBA; ISM PMID:34540824 | located in, ISS
- CG2616 (uncharacterized protein): is active in, ISS PMID:37759714 | located in, IEA
- CG30159 (uncharacterized protein): is active in, IDA PMID:41398051 | located in, ISS; IEA
- CG32112: is active in, ISS PMID:40378955
- CG40472: is active in, IC PMID:36622099 | located in, IEA
- CG41128: is active in, NAS PMID:38253420 | located in, NAS PMID:38253420; IEA
- CG7506: is active in, IC
- CG8323 (uncharacterized protein): located in, IEA; ISS PMID:37759714
- CG9396: is active in, ISS | located in, NAS PMID:37366179; IEA
- Chchd3: located in, IDA PMID:27317679; NAS PMID:38253420
- Coq5: colocalizes with, ISS | located in, IEA
- Coq7: is active in, ISS; IBA | located in, IEA
- COX4: is active in, IC PMID:34386730; IBA | located in, IDA PMID:35699132; IEA
- COX4L: is active in, IC; IBA | located in, IEA
- COX5A: located in, IDA PMID:35699132; IEA; ISS
- COX5B: is active in, IBA | located in, IDA PMID:35699132
- COX5BL: is active in, NAS PMID:15693940; IBA
- COX6B: located in, IDA PMID:35699132
- COX6CL: is active in, IC; IBA | located in, IEA
- COX7A: located in, IDA PMID:35699132; ISS; IEA
- COX7AL2: located in, IDA PMID:35699132; IEA
- COX7B (Cytochrome c oxidase subunit 7B): located in, IDA PMID:35699132
- COX8 (Cytochrome c oxidase subunit 8): located in, IDA PMID:35699132; IEA
- cype: is active in, IBA | located in, IDA PMID:35699132; IEA
- Dic1: is active in, TAS PMID:21130726; ISS; IBA
- Dic2: is active in, TAS PMID:21130726; IBA
- Dic3 (Dicarboxylate carrier 3): is active in, TAS PMID:21130726; IBA
- Dic4: is active in, TAS PMID:21130726; IBA
- EMRE: located in, NAS PMID:31042479; ISS; IEA
- Gpo1: located in, IDA PMID:4202771
- Hsp60A (Heat shock protein 60A): is active in, IBA | located in, IDA PMID:18549261
- knon: is active in, ISS; IBA | located in, NAS PMID:25550160; IEA
- levy: located in, IDA PMID:35699132; IEA
- MCU: located in, EXP PMID:27568554; NAS PMID:31042479; IEA
- mfrn: located in, IDA PMID:19453295; IEA
- Mic26-27: located in, NAS PMID:38253420; IEA
- MICU1: located in, NAS PMID:31042479; ISS; IEA
- MICU3: located in, NAS PMID:31042479; IEA
- Mitofilin (mitofilin): located in, EXP PMID:24998521; NAS PMID:38253420; ISS; IEA
- MME1: is active in, IGI with SGD:S000005626 PMID:26462626
- Mpc1 (Mitochondrial pyruvate carrier): is active in, IBA | located in, NAS PMID:37366179; IEA; ISS PMID:22628558
- Mpv17: is active in, IDA PMID:37810222 | located in, ISS; IEA; ISS PMID:36587049
- mt:ATPase6: is active in, NAS PMID:15693940; ISS | located in, NAS PMID:25550160; IEA
- mt:ATPase8: is active in, IC; NAS PMID:15693940 | located in, NAS PMID:25550160
- mt:CoI: located in, IDA PMID:35699132; ISS; IEA
- mt:CoII: located in, IDA PMID:35699132; ISS; IEA
- mt:CoIII (mitochondrial Cytochrome c oxidase subunit III): located in, IDA PMID:35699132; ISS; IEA
- mt:ND1: is active in, IC PMID:34386730; IC PMID:36622099 | located in, IEA
- mt:ND2: is active in, IC PMID:36622099 | located in, IEA
- mt:ND3: is active in, IC PMID:36622099
- mt:ND4: is active in, IC PMID:36622099
- mt:ND4L (mitochondrial NADH-ubiquinone oxidoreductase chain 4L): is active in, IC PMID:36622099
- mt:ND5: is active in, IC PMID:36622099 | located in, IEA
- mt:ND6: is active in, IC PMID:36622099
- mtDNA-helicase (mitochondrial DNA helicase): located in, NAS PMID:34950192; IEA
- ND-13A: is active in, IC PMID:36622099; IBA | located in, IEA
- ND-13B: is active in, IC PMID:36622099 | located in, IEA
- ND-15: is active in, IC PMID:34386730; IC PMID:36622099 | located in, IEA
- ND-18: is active in, IC PMID:36622099 | located in, IEA
- ND-19: is active in, IC PMID:34386730; IC PMID:36622099 | located in, IEA
- ND-20: is active in, IC PMID:34386730; IC PMID:36622099
- ND-20L: is active in, IC PMID:34386730 | part of, ISS
- ND-23: is active in, IC PMID:34386730; IC PMID:36622099
- ND-24L: is active in, IC
- ND-30 (NADH dehydrogenase (ubiquinone) 30 kDa subunit): is active in, IC PMID:34386730; IC PMID:36622099
- ND-39 (NADH dehydrogenase (ubiquinone) 39 kDa subunit): is active in, IC PMID:36622099
- ND-42 (NADH dehydrogenase (ubiquinone) 42 kDa subunit): is active in, IC PMID:36622099
- ND-49: is active in, IC PMID:36622099; IBA
- ND-49L: is active in, ISS; IBA
- ND-51 (NADH dehydrogenase (ubiquinone) 51 kDa subunit): is active in, IC PMID:34386730; IC PMID:36622099 | located in, IEA
- ND-51L1: is active in, IC PMID:34386730
- ND-75: is active in, IC PMID:36622099; IBA | located in, IEA
- ND-ACP: is active in, IC PMID:36622099
- ND-AGGG: is active in, IC PMID:36622099 | located in, IEA
- ND-ASHI: is active in, IC PMID:34386730; IC PMID:36622099 | located in, IEA
- ND-B12: is active in, IC PMID:36622099 | located in, IEA
- ND-B14: is active in, IC PMID:36622099 | located in, IEA
- ND-B14.5A: is active in, IC PMID:36622099; IBA | located in, IEA
- ND-B14.5B: is active in, IC PMID:36622099 | located in, IEA
- ND-B14.7 (NADH dehydrogenase (ubiquinone) B14.7 subunit): is active in, IC PMID:34386730; IC PMID:36622099 | located in, IEA
- ND-B15 (NADH dehydrogenase (ubiquinone) B15 subunit): is active in, IC PMID:36622099 | located in, IEA
- ND-B16.6: is active in, IC PMID:36622099 | located in, IEA
- ND-B17: is active in, IC PMID:36622099
- ND-B17.2: is active in, IC PMID:36622099 | located in, IEA
- ND-B18 (NADH dehydrogenase (ubiquinone) B18 subunit): is active in, IC PMID:36622099 | located in, IEA
- ND-B22: is active in, IC PMID:36622099 | located in, IEA
- ND-MLRQ: located in, IDA PMID:35699132
- ND-MNLL: is active in, IC PMID:36622099 | located in, IEA
- ND-MWFE (NADH dehydrogenase (ubiquinone) MWFE subunit): is active in, IC PMID:36622099 | located in, IEA
- ND-PDSW: is active in, IC PMID:36622099 | located in, IEA
- ND-SGDH: is active in, IC PMID:34386730; IC PMID:36622099 | located in, IEA
- NdufA3: is active in, IC PMID:36622099 | located in, ISS; IEA
- NdufV3: is active in, IC PMID:34386730; IC PMID:36622099
- Neb-cGP: is active in, IC; NAS PMID:15693940 | located in, NAS PMID:25550160
- NP15.6 (NP15.6): is active in, IC PMID:36622099 | located in, IEA
- Nubpl: is active in, IC PMID:34950192
- Pdss2: is active in, TAS PMID:25126050
- Pisd: is active in, IDA PMID:33064773; NAS PMID:39680501 | located in, IEA
- Pmi: is active in, IBA | located in, IDA PMID:21274005; IEA
- QIL1: located in, NAS PMID:38253420; ISS; IEA
- qless: is active in, TAS PMID:25126050
- Rim2 (Replication in mitochondria 2): is active in, IC PMID:24469456 | located in, IEA
- Scox (Synthesis of cytochrome c oxidase): is active in, TAS PMID:25057436 | located in, IEA; ISS
- SdhA: is active in, NAS PMID:15693940 | located in, NAS PMID:37823874; ISS; IEA
- SdhAL: located in, NAS PMID:37823874; ISS; IEA
- SdhB: is active in, NAS PMID:15693940 | located in, NAS PMID:37823874; ISS; IEA
- SdhBL: is active in, ISS | located in, NAS PMID:37823874; IEA
- SdhC: is active in, NAS PMID:15693940 | located in, NAS PMID:37823874 | part of, ISS
- SdhCL: located in, NAS PMID:37823874 | part of, ISS
- SdhD: is active in, NAS PMID:15693940 | located in, NAS PMID:37823874; ISS; IEA
- sesB: is active in, IBA | located in, IDA PMID:7520869; IEA
- Shawn: is active in, ISS PMID:37759714 | located in, IEA
- sicily (severe impairment of CI with lengthened youth): located in, EXP PMID:23509070; IEA
- sloth1: located in, ISS; IEA; ISM PMID:36346220
- sun: is active in, NAS PMID:15693940; IBA | located in, NAS PMID:25550160; IEA
- Surf1: located in, ISS; IEA; ISS PMID:10622737
- Tim17b: located in, IDA PMID:21998726; IEA
- Tim17b1: located in, IEA; ISS PMID:21998726
- Tim17b2: is active in, IDA PMID:8893850; ISS | located in, IEA
- ttm50: is active in, EXP PMID:32848200; ISS | located in, IEA
- Ucp4A: is active in, IDA PMID:35162943; IBA | located in, IEA
- UQCR-6.4: is active in, ISS; IBA
- UQCR-C1: part of, ISS
- UQCR-C2: is active in, IC PMID:34386730
- YME1L: located in, EXP PMID:26160069; ISS; IEA

Genes annotated directly: is active in, IBA | located in, IEA (9):
Bmcp, CG18418, CG7514, Dhod, ND-B14.5AL, OXA1L, Ppox, rho-7, Ucp4C

Genes annotated directly: located in, IEA (51):
- Acadvl (Acyl-CoA dehydrogenase very long chain)
- Afg3l2 (AFG3 like matrix AAA peptidase subunit 2)
- blp (black pearl)
- Cchl (Cytochrome c heme lyase)
- CG11110 (uncharacterized protein)
- CG11779 (uncharacterized protein)
- CG1409 (uncharacterized protein)
- CG14929 (uncharacterized protein)
- CG15296 (uncharacterized protein)
- CG32727 (uncharacterized protein)
- CG32832 (uncharacterized protein)
- CG34132 (uncharacterized protein)
- CG34140 (uncharacterized protein)
- CG42302 (uncharacterized protein)
- CG43327 (uncharacterized protein)
- CG43328 (uncharacterized protein)
- CG4704 (uncharacterized protein)
- CG5989 (uncharacterized protein)
- CG7394 (uncharacterized protein)
- CG8728 (uncharacterized protein)
- CG9240 (uncharacterized protein)
- COX6AL (Cytochrome c oxidase subunit 6A-like)
- COX6AL2 (Cytochrome c oxidase subunit 6A-like 2)
- Dd (Dullard)
- DPCoAC (Dephosphocoenzyme A carrier)
- Fpgs1 (Folylpolyglutamate synthase 1)
- HisT (Histamine transporter)
- mRpL16 (mitochondrial ribosomal protein L16)
- mRpL18 (mitochondrial ribosomal protein L18)
- mRpL27 (mitochondrial ribosomal protein L27)
- mRpL38 (mitochondrial ribosomal protein L38)
- mRpL4 (mitochondrial ribosomal protein L4)
- mRpS16 (mitochondrial ribosomal protein S16)
- mRpS18A (mitochondrial ribosomal protein S18A)
- mRpS2 (mitochondrial ribosomal protein S2)
- mRpS5 (mitochondrial ribosomal protein S5)
- mRpS9 (mitochondrial ribosomal protein S9)
- nmdyn-D6 (nmdyn-D6)
- Opa1 (Optic atrophy 1)
- Phb2 (Prohibitin 2)
- Pink1 (PTEN-induced putative kinase 1)
- Taz (Tafazzin)
- Tim10 (Translocase of inner membrane 10)
- Tim13 (Tim13)
- Tim17a1 (Tim17a1)
- Tim17a2 (Tim17a2)
- Tim8 (Tim8)
- Tim9a (Tim9a)
- Tim9b (Translocase of inner membrane 9b)
- UQCR-11L (Ubiquinol-cytochrome c reductase 11 kDa subunit-like)
- waw (waclaw)

Genes annotated directly: located in, ISS; IEA (20):
COX7AL CLS Coq3 Coa8 CG33331 CG1724 dare CG3156 Coq6 CG9410 l(2)37Bb CG11699 Mulk CG17141 CG5254 colt CG4627 CG9582 Uqcc1 FeCH

Genes annotated directly: is active in, ISS | located in, IEA (12):
- CG9399 (uncharacterized protein)
- UQCR-14 (Ubiquinol-cytochrome c reductase 14 kDa subunit)
- ttm2 (tiny tim 2)
- RFeSP (Rieske iron-sulfur protein)
- Cyt-c1 (Cytochrome c1)
- Phb1 (Prohibitin 1)
- Tyler (tyler)
- Mtpalpha (Mitochondrial trifunctional protein alpha subunit)
- CG7943 (uncharacterized protein)
- ttm3 (tiny tim 3)
- UQCR-Q (Ubiquinol-cytochrome c reductase ubiquinone-binding protein)
- CG1824 (uncharacterized protein)

Genes annotated directly: located in, IEA; ISS (4):
Coq4, l(3)87Df, Letm1, SCaMC

Genes annotated directly: is active in, ISS | located in, ISS; IEA (4):
- mt:Cyt-b (mitochondrial Cytochrome b)
- PTPMT1 (Protein tyrosine phosphatase, mitochondrial 1)
- ox (oxen)
- sloth2 (sloth 2)

Genes annotated directly: is active in, IBA (30):
Tpc1 CG12917 EndoG Tengl3 Ucp4B CG6839 Hsp60C CG14118 Hsp60D Tengl4 CG31913 CG5569 CG16736 Tengl2 CG14613 Hsp60B CG17508 UQCR-6.4L CG15653 Sfxn2 CG15403 CG6893 Sid CG3819 Tengl1
CG14483 CG14120 CG14062 Tpc2 CG33346

Genes annotated directly: is active in, IBA | located in, ISS; IEA (12):
- Mpcp2 (Mitochondrial phosphate carrier protein 2)
- GC2 (Glutamate Carrier 2)
- Mpcp1 (Mitochondrial phosphate carrier protein 1)
- GC1 (Glutamate Carrier 1)
- Coq2 (Coenzyme Q biosynthesis protein 2)
- Cox11 (Cytochrome c oxidase copper chaperone COX11)
- Trap1 (Trap1)
- ABCB7 (ATP binding cassette subfamily B member 7)
- CG4743 (uncharacterized protein)
- Etf-QO (Electron transfer flavoprotein-ubiquinone oxidoreductase)
- l(3)neo43 (lethal (3) neo43)
- CG1907 (uncharacterized protein)

Genes annotated directly: located in, ISS (21):
- CG3337 (uncharacterized protein)
- Rfk (Riboflavin kinase)
- Sk1 (Sphingosine kinase 1)
- CPT2 (Carnitine palmitoyltransferase 2)
- CG33506 (uncharacterized protein)
- CG11035 (uncharacterized protein)
- CG17776 (uncharacterized protein)
- CG11825 (uncharacterized protein)
- Adck5 (aarF domain containing kinase 5)
- CG4199 (uncharacterized protein)
- Ts (Thymidylate synthase)
- CG3270 (uncharacterized protein)
- CG9921 (uncharacterized protein)
- CG30491 (uncharacterized protein)
- CG7724 (uncharacterized protein)
- Tim23 (Translocase of inner mitochondrial membrane 23)
- CG7772 (uncharacterized protein)
- CG9514 (uncharacterized protein)
- CG17715 (uncharacterized protein)
- CG15386 (uncharacterized protein)
- Stoml2 (Stomatin like 2)

Genes annotated directly: is active in, ISS (11):
- CG14778 (uncharacterized protein)
- CG1662 (uncharacterized protein)
- CG12355 (uncharacterized protein)
- CG5906 (uncharacterized protein)
- CG32262 (uncharacterized protein)
- ND-51L2 (NADH dehydrogenase (ubiquinone) 51 kDa subunit-like 2)
- CG14777 (uncharacterized protein)
- CG12935 (uncharacterized protein)
- CG6878 (uncharacterized protein)
- CG5532 (uncharacterized protein)
- plh (pasang lhamu)

Genes annotated directly: is active in, IBA | located in, ISS (11):
- Adck1 (aarF domain containing kinase 1)
- Ccdc56 (Coiled-coil domain containing 56)
- CG30373 (uncharacterized protein)
- CG34242 (uncharacterized protein)
- CG3803 (uncharacterized protein)
- CG3862 (uncharacterized protein)
- CG4942 (uncharacterized protein)
- Coq9 (Coenzyme Q9)
- Mics1 (Mitochondrial morphology and cristae structure 1)
- Sfxn1-3 (Sideroflexin 1/3)
- Ttc19 (Tetratricopeptide repeat domain 19)

Genes annotated directly: is active in, IC | located in, IEA (4):
CG31229, COX7CL, COX7C, CG7382

Genes annotated directly: located in, IEA | part of, ISS (4):
Cyt-c1L ND-B8 UQCR-11 UQCR-14L

Complexes and other annotated entities (9):
- MICOS mitochondrial contact site and cristae organizing system complex, MIC10A variant: located in, NAS PMID:38253420
- MICOS mitochondrial contact site and cristae organizing system complex, MIC10B variant: located in, NAS PMID:38253420
- MICOS mitochondrial contact site and cristae organizing system complex, MIC10C variant: located in, NAS PMID:38253420
- Mitochondrial calcium uniporter complex: located in, NAS PMID:31042479
- Mitochondrial proton-transporting ATP synthase complex: located in, NAS PMID:25550160
- Mitochondrial proton-transporting ATP synthase complex, testis-specific variant: located in, NAS PMID:25550160
- Mitochondrial pyruvate carrier complex: located in, NAS PMID:37366179
- Mitochondrial respiratory chain complex II: located in, NAS PMID:37823874
- Mitochondrial respiratory chain complex II, testis-specific variant: located in, NAS PMID:37823874

Further genes annotated to more specific terms (12):
- CG13392 (uncharacterized protein)
- CG14744 (uncharacterized protein)
- CG17726 (uncharacterized protein)
- CG8067 (uncharacterized protein)
- CIA30 (Complex I intermediate-associated protein, 30 kDa)
- Coq8 (Coenzyme Q8)
- ECSIT (ECSIT)
- Egm (Enigma)
- Hsc70-5 (Heat shock protein 70 cognate 5)
- PGS1 (Phosphatidylglycerophosphate synthase 1)
- Roe1 (Roe1)
- Spg7 (Paraplegin)
